# ciliary tip (GO:0097542)

Organism: Rattus norvegicus
Source: miEAA, GO Annotations indirect mature

microRNAs (1):
rno-miR-130b-3p
